Gene set: Human gammaherpesvirus 4 putative BLRF2 protein (gene: BLRF2)
Species: Homo sapiens
Database: Enrichr library Virus-Host PPI P-HIPSTer 2020
Set type: human proteins that interact, or are predicted to interact, with a virus or viral protein
Resource: http://phipster.org/

Genes (39):
SPTBN1, SFN, RGS9BP, TIMM9, TRIB3, EP300, SPTA1, CDK2, SKA2, GSK3B, YWHAQ, EZR, TSG101, STAT1, YWHAG, YWHAB, PLEC, APP, SPTBN2, SRC, SPTBN4, TOM1L2, ARHGEF38, YWHAH, STAT3,
SPTBN5, CTNNB1, ATM, VARS1, PIK3R1, STX1B, CSNK2A1, MACF1, ESR1, BAG3, YWHAZ, GRB2, YWHAE, SPTAN1
